Transcription factor: POU2F3 (POU class 2 homeobox 3)
Species: Homo sapiens
Database: ChEA3 tissue library, heart
Content: genes co-expressed with the factor in samples of this tissue

Co-expressed genes (300):
TUBB2B, GRM4, GARIN1B, VGF, LPO, RTBDN, PTPRN, KLC3, LYPD3, MAB21L4, CLDN7, BARX1, NUDT15, AADACL3, SFN, SOX15, STMN4, MAGEB17, ARHGAP40, TMPRSS11E, DPEP3, GAL, SLC32A1, HLA-G, HMGA1,
UPP1, SH2D3A, ANKRD33, PLAU, C7orf57, ZIC2, GDAP1L1, SOX14, SYT5, SEMG1, CRB3, ZNF165, GRB7, PADI3, SNCB, RESP18, TLX3, CCDC92B, PALM3, CHRNA9, PYDC1, FBXL16, SMIM24, C1QL2, ST14,
SPINT1, EPHA1, GLIPR1L1, TUBB2A, CORO2A, CD164L2, F2RL1, CAPG, AF165138.7, RDH8, MAST1, EBI3, BAIAP3, MROH3P, TRBC2, SPATA16, ANO9, UNC5A, GNG4, C1orf94, KRT75, ENO2, RTP1, CLDN3, DCLK1,
GABRD, MATK, LTB, DENND1C, KCNF1, ENTPD2, FAM131B, PLEKHG6, CKMT1B, CKMT1A, OCIAD2, CRYBG2, LGALS7B, PKP3, TRIML2, RASGEF1A, SEPHS1, HTR2C, MIR9-1HG, CPNE9, MMP13, PRSS8, PCDH11X, ATP8B3, ETV4,
KRTCAP3, TBXT, SP5, B3GAT1, CYP2S1, LSR, RPL39L, KDF1, RTN4R, C19orf33, FGF4, FBXO2, TMEM132D, SLC7A10, LLNLF-173C4.2, PAEP, CARMIL2, ELMO3, NAT16, TUBB3, HRK, AC104131.1, MMP9, TAC1, FKBP1B,
EPHA10, LMTK3, DRD4, KREMEN2, EPHX3, LARGE2, ADGRG5, PPP2R2C, GAPDHP63, GPR143, STX3, SUSD3, TTC9, ORAI1, NECAB2, FCHO1, GAPDHP51, CBLC, COX6B2, PYY, AP1M2, GRHL3, LCK, CALB1, TPSP2,
P2RX2, KIF21B, C19orf84, ACTG1, UBBP4, TCF7, RP11-627K11.1, CDH1, CLDN6, KCNH6, NANOGP1, SEMA6A, RAB38, GJB3, INA, GH2, DMRT3, TUBB2BP1, CATSPERQ, TESMIN, POU3F1, MSGN1, ZFP42, SPP1, KYAT1,
POLR1G, GAPDHP44, RASAL1, NODAL, TMPRSS2, RPL8, RP11-44N17.1, SPANXC, NFE2L3, NANOGP8, DBNDD1, CLN8, ZNF581, ITPR3, ESPN, IL11, TNS4, CRMP1, OR52A1, CCL22, CHGA, DRAXIN, PKMYT1, EPCAM, HPDL,
BRSK2, RPS6KA1, KLK8, SERPINB9, USP43, CLMB, KIF1A, KLK6, KIF5C, DPPA2, ABRACL, CD19, GALNT3, METTL27, TPD52, EEF1A1P38, CDC42BPG, EVX1, COL7A1, GPR160, GRIK5, CKS2, GRIK4, RAX, TBX1,
RP11-88I21.1, PRKCZ, GAPDHP65, SOCS1, NGB, SLC5A5, KLRG2, DUSP4, NOCT, DLX2, KLK13, NLRP7, KCNQ2, FOXB1, F11R, ECEL1, RHOV, NYAP1, SCGB3A2, HMX1, MAP7, SLC4A11, PAK1, MIXL1, CTD-2311M21.2,
PIPOX, GAP43, PAQR3, GRPR, VRTN, SDR16C5, LRRC8A, FGF19, C13orf42, AURKB, BCL2L12, RBFOX3, VSTM2B, AEN, ACHE, EEF1A1P17, KCNH8, CDYL, KATNBL1, ADD2, PYCARD, DMRT1, RP11-104D3.2, GUCA1A, GAPDHP37,
CDC20, FBL, EEF1A1P12, LHFPL4, CFAP95, SSC4D, TP73, LIMD2, TERT, CYP26A1, RAB25, MEIOB, ATCAY, FOXH1, CDX4, GDF3, PIP5KL1, RCE1, RNASEH2A, PSRC1, ANKRD24, STAC2, FOXA3, MAP4K1, POU5F1
